Organism: Homo sapiens
Source: Enrichr library Virus-Host PPI P-HIPSTer 2020
Set type: human proteins that interact, or are predicted to interact, with a virus or viral protein
Resource: http://phipster.org/

Genes (12):
ARHGEF4, GRB2, SFN, SRC, STAT1, STAT3, YWHAB, YWHAE, YWHAG, YWHAH, YWHAQ, YWHAZ

Gene set: Human rhinovirus A88 2A (P2-A)
